Organism: Bos taurus
Source: Gene Ontology annotations
Aspect: biological process
Evidence codes: IEA electronic annotation

Genes annotated directly (1):
- NOS1 (nitric oxide synthase 1): involved in, IEA

Further genes annotated to more specific terms (99):
SNTA1, RNF207, AKAP9, TRPM4, EDNRB, ZC3H12A, P2RX4, PLN, EDN1, RYR2, ADRB2, CAV3, CTNNA3, AVPR1A, CACNA2D1, BMP10, LOC112445968, GLRX3, BMPR2, SMAD7, ATP2B4, ADRA1A, SLC9A1, FKBP1A, ATP1B1,
JUP, HTR1A, CALHM5, SLC1A1, FGG, GRK2, EDN2, EDN3, AGTR1, SCN5A, GJC1, SCN2B, LOC783879, HCN4, INS, OXTR, FKBP1B, AVP, AVPR2, MYH7, S100A1, AGER, TBXA2R, ANK2, CXADR,
ADRA1B, HRH1, ACE, DMPK, ZDHHC21, ADRB1, MYL2, KCNJ5, DSC2, AVPR1B, ADRA2C, SRC, ADRA1D, TNNI3, ADRA2A, DOCK4, KCNA5, MYLK, EDNRA, ATP2A2, GJA1, ITGB1, SCN1B, ATP1A2, TMEM65,
TMEM161B, DSP, ATP2A1, TNNI3K, SPX, SCN10A, DOCK5, CALM2, TGFB2, GJA5, ITGA4, SVEP1, SCN4B, CHRM2, SCN3B, SLC8A1, KCNJ2, HRH2, ADRA2B, APLN, ADM, NPPA, F2R, KCNQ1

GO term: regulation of blood circulation
Any process that modulates the frequency, rate or extent of blood circulation.
Identifier: GO:1903522
Parent terms: is a regulation of system process
Regulates: regulates blood circulation
Child terms with annotated genes: regulation of heart contraction (72); regulation of vasoconstriction (30); negative regulation of blood circulation (6); positive regulation of blood circulation (11)
